Organism: Homo sapiens
Source: miEAA, NPInter mature

microRNAs (18):
hsa-miR-1197 hsa-miR-1224-3p hsa-miR-1306-3p hsa-miR-133b hsa-miR-151a-3p hsa-miR-151b hsa-miR-185-3p hsa-miR-28-3p hsa-miR-299-3p hsa-miR-3139 hsa-miR-335-3p hsa-miR-365a-3p hsa-miR-365b-3p hsa-miR-4306 hsa-miR-431-5p hsa-miR-4644 hsa-miR-490-3p hsa-miR-708-3p

microRNA set: CTD-2008L17.2
